Organism: Homo sapiens
Source: miEAA, NPInter mature

microRNAs (9):
- hsa-miR-130a-3p
- hsa-miR-130b-3p
- hsa-miR-301a-3p
- hsa-miR-301b-3p
- hsa-miR-328-3p
- hsa-miR-3666
- hsa-miR-4295
- hsa-miR-454-3p
- hsa-miR-9-5p

microRNA set: NONHSAG050705
